# acetyl-CoA metabolic process (GO:0006084)

Organism: Caenorhabditis elegans
Source: WormEnrichr library Coexpression Predicted GO Biological Process 2018
Set type: genes predicted for the term from their co-expression with genes already linked to it

Genes (148):
hxk-2, set-27, nars-1, haf-4, cox-15, mek-2, ctsa-2, pgk-1, copb-1, wars-1, mca-3, rack-1, phb-1, ttc-7, eat-6, tufm-2, copg-1, spl-1, tmem-135, mppa-1, dhcr-24, atad-3, cox-10, pgm-1, rabx-5,
bas-1, fbp-1, agef-1, AC3.5, K02F3.2, rpl-6, eelo-2, gcp-2.1, abcf-3, ldp-1, hsp-60, mrps-15, rps-4, mdh-2, rpt-6, rps-5, klf-1, oatr-1, srdh-1, trpp-8, haf-9, pod-2, mdh-1, catp-7, chc-1,
pars-1, cyp-33C9, smp-2, gmps-1, dkf-2, F44E7.4, ddl-3, coq-1, uso-1, tufm-1, hpd-1, gfm-1, acs-1, gsy-1, gly-5, pifk-1A, cars-1, spg-7, strt-10, rps-3, copa-1, Y53G8AR.8, let-754, T04A8.7, erfa-3,
copb-2, bckd-1B, kat-1, sec-23, pgp-3, rme-8, gon-1, gta-1, smgl-1, adt-2, hmt-1, gpd-2, tsn-1, spl-3, ctsa-1.1, gcy-28, rpl-15, epg-3, nsun-2, pcp-3, mars-1, haao-1, F46B6.6, T16G12.1, nuo-5,
nhx-8, Y54E10A.11, hsp-1, amt-4, srf-3, Y54E2A.4, cra-1, iars-1, coq-8, ech-5, rpsa-1, B0303.11, hpo-29, abce-1, pmt-2, hsp-6, hipr-1, haf-6, mans-2, acox-1.4, pph-5, mppb-1, F09E5.3, phka-1, vps-54,
elo-2, tars-1, pde-6, gcn-1, cept-1, pygl-1, iars-2, pcp-2, got-1.2, abhd-3.2, tpi-1, vps-35, pad-1, nol-6, fln-1, fars-3, C14H10.3, vars-1, srpa-72, K10C3.5, sptl-1, ears-1, fars-1
